Organism: Homo sapiens
Source: Human Reference Atlas ASCT+B tables
Organ: spleen
References: https://doi.org/10.1126/sciimmunol.aau6085; https://doi.org/10.1186/s13059-019-1906-x

Gene markers (3):
- CD3+
- CD4-
- CD8a+

Protein markers (4):
CD8+, CD4-, CD3+, CD45RA+

Cell type: Naive CD8+ T Cell, spleen
Located in: Inner PALS; Outer PALS
